# EMX1 (empty spiracles homeobox 1)

Organism: Homo sapiens
Source: ChEA3 tissue library, fibroblast
Content: genes co-expressed with the factor in samples of this tissue

Co-expressed genes (300):
CKMT1A, RAB25, PHC1P1, CKMT1B, RBPMS2, NKAIN1, HSD11B2, PHF21B, LINGO1, PROM1, LEMD1, VANGL2, B3GALT5, FABP6, HCN4, HLA-DPB2, EPHX3, FBL, CHD7, HMX2, WFDC2, NR6A1, SBK1, SLC7A3, BEX2,
JPH1, LIN28B, RP11-397K18.1, FGFBP3, ESRP1, HOOK1, KCNQ2, SMARCC1, PTPRZ1, RP11-255A11.4, PHB1P2, GABRB3, PROK2, DGKK, RP5-1155K23.4, DSG2, ADD2, AIF1L, CACNA2D2, H1-1, RP5-862P8.2, GPR27, DENND1C, HLA-DPA3, NUP210,
IGSF21, TDRP, VWDE, INPP5F, LRRN1, SYT6, FGFR2, POU2F1, VRTN, RP11-365D9.1, GGA2, TOX3, DUSP16, HTR7, GPC3, C13orf42, PCDH1, NECTIN1, TTC9, IGSF9B, PRR36, PHC1, NELL2, CHST4, FXYD6,
MAL2, ZIC2, FAM241B, MAPK4, FAR2P2, ARID3B, USP44, COBL, RBM11, RP11-547M24.1, GABRP, TESMIN, ZBTB39, CAMKV, WNK2, PAICS, SMIM24, SEPHS1, TRIM24, UGT3A2, TOMM20, EIF4EBP2, NLGN4X, KDF1, GSTM3P1,
ZDHHC22, STRBP, ENTREP1, SYT2, RP11-364B14.3, GRID2, CYP2S1, CRIPTO, HNRNPA1, GRIK5, SALL2, CBX2, IGF2BP1, HMGB3, RASL11B, KLHL23, F11R, GPR19, LCK, PRSS42P, TICRR, PROKR1, MEX3A, SLC29A1, CACNG7,
PRSS45P, GDPD2, OR5AW1P, KDM1A, ADGRG5, GABRQ, IGDCC3, NASP, RP11-520B13.8, CLDN6, ANP32A, AC018641.7, ACVR2B, SORL1, MSX2P1, AFDN, SEMA4D, CUX2, SLC16A9, RCC2, CDS1, CACNG5, AK4, GLDC, ADAM22,
DSC2, HIC2, SEPTIN3, CDC25A, KDM6A, CRIP3, LRATD2, CALB1, MYO3A, LARGE2, PROSER1, FNBP1L, RPS15A, EPB41, CPVL, CCDC88C, PLA2G3, TET1, WSCD1, PRSS50, CGN, AIF1, CELSR3, KCNK5, EPHA1,
ZNF711, ZNF423, CRABP1, TRIM71, RP11-78F17.3, ADCY2, SINHCAF, NDUFB8P1, PROKR2, CCNJL, ARHGAP19, PLCH1, AKAP1, P2RY1, SYT3, NUP205, PARP1, UNC13A, PHB1P13, BCL9, TMEM151B, CXADR, CDH1, SPINT1, MAP7,
SYNDIG1L, CDH3, PRSS8, HAS3, SMPDL3B, MROH3P, KRTCAP3, IQGAP2, NIPSNAP1, MUC4, ST6GAL1, GRHL2, ATP6V0E1P3, CECR2, PRKCG, ENTREP2, XPO5, HS6ST2, COL26A1, GRPR, RBM12, JARID2, MARK1, KLHL4, BEX5,
PRKX, TC2N, NALF2, ZFP42, RPRD1A, EIF4E1B, SLC7A8, SLC16A1, CGNL1, SCGB3A2, MBTD1, CLDN7, ACACA, SALL4, CDK18, TAS2R6P, AC109631.1, PALM3, TSTD1, CNOT1, FHDC1, ZNF462, SERBP1, CLCP1, MUC3A,
SLC29A2, CACNA1B, LSM14A, MRPS18AP1, RNF44, DPEP3, RPL30, SNRPN, LPCAT1, MED14, TMEM114, ADGRV1, MYCN, EPCAM, BEND3, TMEM125, FRAS1, MYO5C, GPR139, PREX2, WFDC6, ESRP2, MARCKSL1, TCEAL2, KLKB1,
CCNB1IP1, RP11-284L19.1, CRYGD, HSD17B4, LRBA, ADRA2B, RIMS4, TTLL4, CNMD, SCN4A, LAPTM4B, RP11-185O21.1, IGLON5, RPS3A, RMI2, SOX13, STK26, L1TD1, RP11-554D14.2, PVALB, CENPV, SNX10, GABRA5, WNK3, ZFHX2
